Organism: Rattus norvegicus
Source: Gene Ontology annotations
Aspect: biological process
Evidence codes: ISO sequence orthology

Genes annotated directly (3):
- Epb41l5 (erythrocyte membrane protein band 4.1 like 5): acts upstream of or within, ISO
- Spag6l (sperm associated antigen 6-like): acts upstream of or within, ISO
- Tnfrsf12a (TNF receptor superfamily member 12A): acts upstream of or within, ISO

GO term: substrate-dependent cell migration, cell attachment to substrate
The formation of adhesions that stabilize protrusions at the leading edge of a migrating cell; involves integrin activation, clustering, and the recruitment of structural and signaling components to nascent adhesions.
Identifier: GO:0006931
Synonyms: substrate-bound cell migration, cell attachment to substrate
Parent terms: is a cell-substrate adhesion; part of substrate-dependent cell migration
